Organism: Xenopus laevis
Source: Gene Ontology annotations
Aspect: molecular function
Evidence codes: IEA electronic annotation

Genes annotated directly (3):
- polr2b.S: enables, IEA
- polr2a.L: enables, IEA
- polr2a.S: enables, IEA

GO term: RNA-directed RNA polymerase activity
Catalysis of the reaction: nucleoside triphosphate + RNA(n) = diphosphate + RNA(n+1); uses an RNA template, i.e. the catalysis of RNA-template-directed extension of the 3'-end of an RNA strand by one nucleotide at a time.
Identifier: GO:0003968
Synonyms: RdRP activity; RNA nucleotidyltransferase (RNA-directed) activity; RNA-dependent RNA polymerase activity; RNA-dependent RNA replicase activity; RNA-directed 5'-3' RNA polymerase activity
Parent terms: is a 5'-3' RNA polymerase activity
